# MP:0008539 decreased susceptibility to induced colitis

Organism: Mus musculus
Source: Enrichr library MGI Mammalian Phenotype 2017
Set type: genes associated with a phenotype

Genes (19):
Ccr5, Rasgrp4, Ccr2, Mmp9, Il17rb, CCL13, Retnlb, Ticam1, Il23a, Nos2, Stx2, Ebi3, Ffar2, Rag1, Il6st, Tnfrsf14, Ier3, Icam1, Nlrp3
